insensitivity to parathyroid hormone
Mus musculus, Mouse Genome Informatics, Mammalian Phenotype annotations of single-gene genotypes

no changes in calcium homeostasis in response to endogenous or exogenous hormone

Identifier: MP:0003497
Parent terms: is a abnormal response/metabolism to endogenous compounds

Genes whose perturbation gives this phenotype (1):
- Gnas (GNAS complex locus): Gnas<tm1Lsw>/Gnas<+> PMID:9671744
